Organism: Homo sapiens
Source: miEAA, GO Annotations indirect mature

microRNAs (14):
- hsa-miR-1260b
- hsa-miR-192-3p
- hsa-miR-26b-5p
- hsa-miR-30a-3p
- hsa-miR-30d-3p
- hsa-miR-30e-3p
- hsa-miR-4703-3p
- hsa-miR-4733-5p
- hsa-miR-4762-5p
- hsa-miR-4776-3p
- hsa-miR-511-3p
- hsa-miR-622
- hsa-miR-662
- hsa-miR-769-5p

microRNA set: lipid hydroperoxide transport (GO:1901373)
